Gene set: osc
Species: Homo sapiens
Database: Harmonizome dataset GeneRIF Biological Term Annotations
Description: Ovarian somatic adult stage cells originated in the Siomi lab. (Experimental Factor Ontology, EFO_0005834)
Set type: biological term
Association: gene-biological term associations from literature-supported statements describing functions of genes
Measurement: association by literature curation

Genes (8):
DKK1, LSS, MIR21, MIR9-1, MIR9-2, PDCD4, SOD2, TLN1
